Microvesicle
Homo sapiens, miEAA, RNALocate mature

microRNAs (347):
hsa-miR-143-5p, hsa-miR-132-3p, hsa-miR-579-5p, hsa-miR-509-3p, hsa-miR-378b, hsa-miR-602, hsa-miR-493-3p, hsa-miR-27a-3p, hsa-miR-1290, hsa-miR-3180-3p, hsa-miR-762, hsa-miR-381-3p, hsa-miR-205-5p, hsa-miR-320c, hsa-miR-339-3p, hsa-miR-15b-5p, hsa-miR-380-3p, hsa-miR-152-3p, hsa-miR-146a-5p, hsa-miR-1294, hsa-miR-489-3p, hsa-miR-30d-5p, hsa-miR-369-5p, hsa-miR-409-5p, hsa-miR-192-5p,
hsa-miR-125b-2-3p, hsa-miR-96-5p, hsa-miR-23a-3p, hsa-miR-625-3p, hsa-miR-100-5p, hsa-miR-361-5p, hsa-miR-1307-5p, hsa-miR-193a-5p, hsa-miR-24-3p, hsa-miR-15a-5p, hsa-miR-423-5p, hsa-miR-19a-5p, hsa-miR-128-3p, hsa-miR-210-3p, hsa-miR-134-3p, hsa-miR-1270, hsa-miR-3141, hsa-miR-7704, hsa-miR-199a-3p, hsa-let-7f-5p, hsa-miR-451a, hsa-miR-143-3p, hsa-miR-200b-3p, hsa-miR-27b-3p, hsa-miR-106b-5p,
hsa-miR-4253, hsa-miR-4270, hsa-miR-18b-5p, hsa-miR-367-5p, hsa-miR-1228-3p, hsa-miR-601, hsa-miR-760, hsa-miR-3185, hsa-miR-184, hsa-miR-1224-5p, hsa-miR-377-5p, hsa-miR-320e, hsa-miR-127-3p, hsa-miR-29b-3p, hsa-miR-660-5p, hsa-miR-204-5p, hsa-miR-3196, hsa-miR-9-5p, hsa-miR-1238-3p, hsa-miR-326, hsa-miR-363-3p, hsa-miR-485-5p, hsa-miR-374a-5p, hsa-miR-663b, hsa-miR-4298,
hsa-miR-324-5p, hsa-miR-124-3p, hsa-miR-186-5p, hsa-miR-654-3p, hsa-miR-1909-3p, hsa-miR-138-5p, hsa-miR-30e-5p, hsa-miR-125b-5p, hsa-miR-708-5p, hsa-miR-342-3p, hsa-miR-122-5p, hsa-miR-125a-5p, hsa-miR-148a-5p, hsa-let-7a-5p, hsa-miR-98-5p, hsa-miR-195-5p, hsa-miR-7-5p, hsa-miR-425-5p, hsa-miR-2861, hsa-miR-218-5p, hsa-miR-940, hsa-miR-32-5p, hsa-miR-1227-3p, hsa-miR-31-5p, hsa-miR-200c-3p,
hsa-miR-484, hsa-miR-378d, hsa-miR-23b-3p, hsa-miR-431-3p, hsa-miR-29a-3p, hsa-miR-182-3p, hsa-miR-1238-5p, hsa-miR-16-2-3p, hsa-miR-939-5p, hsa-miR-136-5p, hsa-miR-92a-1-5p, hsa-let-7b-5p, hsa-miR-10a-5p, hsa-miR-149-5p, hsa-miR-323a-3p, hsa-miR-603, hsa-miR-1234-3p, hsa-miR-362-5p, hsa-miR-629-5p, hsa-miR-486-5p, hsa-miR-638, hsa-miR-495-3p, hsa-miR-26a-5p, hsa-miR-432-5p, hsa-miR-212-3p,
hsa-miR-452-5p, hsa-miR-3197, hsa-miR-17-3p, hsa-miR-3188, hsa-miR-27b-5p, hsa-miR-424-3p, hsa-miR-93-3p, hsa-miR-10b-3p, hsa-miR-193a-3p, hsa-miR-20a-5p, hsa-miR-125a-3p, hsa-miR-629-3p, hsa-miR-29c-3p, hsa-miR-21-3p, hsa-miR-33a-5p, hsa-miR-19b-1-5p, hsa-miR-130b-3p, hsa-miR-132-5p, hsa-miR-33b-5p, hsa-miR-92b-3p, hsa-miR-194-5p, hsa-let-7e-5p, hsa-miR-675-5p, hsa-miR-219a-5p, hsa-miR-134-5p,
hsa-miR-34c-5p, hsa-miR-338-3p, hsa-miR-382-5p, hsa-miR-130a-5p, hsa-miR-1281, hsa-miR-885-5p, hsa-miR-125b-1-3p, hsa-miR-142-5p, hsa-miR-191-5p, hsa-miR-1268a, hsa-miR-3195, hsa-miR-1910-5p, hsa-miR-146b-5p, hsa-miR-142-3p, hsa-miR-223-3p, hsa-miR-129-5p, hsa-miR-1-3p, hsa-miR-196a-5p, hsa-miR-574-3p, hsa-miR-30b-5p, hsa-miR-548a-3p, hsa-miR-25-3p, hsa-miR-34b-5p, hsa-miR-25-5p, hsa-miR-2110,
hsa-miR-494-5p, hsa-miR-671-5p, hsa-miR-501-5p, hsa-miR-183-5p, hsa-miR-1247-5p, hsa-let-7d-5p, hsa-miR-744-5p, hsa-miR-99b-3p, hsa-miR-378c, hsa-miR-99a-5p, hsa-miR-140-5p, hsa-miR-203a-3p, hsa-miR-187-3p, hsa-miR-769-5p, hsa-miR-421, hsa-miR-550a-3-5p, hsa-miR-17-5p, hsa-miR-1908-5p, hsa-miR-150-5p, hsa-miR-3162-5p, hsa-miR-10a-3p, hsa-miR-181a-5p, hsa-miR-509-5p, hsa-miR-135a-5p, hsa-miR-708-3p,
hsa-miR-145-5p, hsa-miR-103a-3p, hsa-miR-1307-3p, hsa-miR-31-3p, hsa-miR-30a-3p, hsa-miR-133b, hsa-miR-181b-3p, hsa-miR-564, hsa-miR-409-3p, hsa-miR-502-3p, hsa-miR-200a-3p, hsa-miR-648, hsa-miR-411-5p, hsa-miR-1275, hsa-miR-1271-5p, hsa-miR-130a-3p, hsa-let-7i-3p, hsa-miR-873-5p, hsa-miR-27a-5p, hsa-miR-500a-3p, hsa-miR-455-5p, hsa-miR-29b-2-5p, hsa-miR-16-5p, hsa-miR-320a-3p, hsa-miR-642a-5p,
hsa-miR-221-3p, hsa-miR-378a-5p, hsa-miR-302c-3p, hsa-miR-1915-3p, hsa-miR-30a-5p, hsa-miR-890, hsa-miR-664a-3p, hsa-miR-148a-3p, hsa-miR-488-3p, hsa-miR-190a-5p, hsa-miR-340-3p, hsa-let-7g-5p, hsa-miR-370-5p, hsa-miR-101-3p, hsa-miR-199b-3p, hsa-miR-370-3p, hsa-miR-891a-5p, hsa-miR-376a-3p, hsa-miR-202-3p, hsa-miR-4281, hsa-miR-563, hsa-miR-523-3p, hsa-miR-22-5p, hsa-miR-3176, hsa-let-7g-3p,
hsa-miR-503-5p, hsa-miR-99b-5p, hsa-miR-135a-3p, hsa-miR-151a-3p, hsa-miR-425-3p, hsa-miR-4448, hsa-miR-497-5p, hsa-miR-19b-3p, hsa-miR-20b-5p, hsa-miR-378f, hsa-miR-141-3p, hsa-miR-663a, hsa-miR-28-5p, hsa-miR-590-3p, hsa-miR-193b-3p, hsa-miR-30c-5p, hsa-miR-345-5p, hsa-miR-34b-3p, hsa-miR-29a-5p, hsa-miR-30e-3p, hsa-miR-101-5p, hsa-miR-575, hsa-miR-892b, hsa-let-7a-3p, hsa-miR-92a-3p,
hsa-miR-1469, hsa-miR-214-3p, hsa-miR-100-3p, hsa-miR-199b-5p, hsa-miR-126-3p, hsa-miR-320d, hsa-miR-873-3p, hsa-miR-181d-5p, hsa-miR-380-5p, hsa-miR-520c-3p, hsa-miR-483-5p, hsa-miR-193b-5p, hsa-miR-375-3p, hsa-miR-107, hsa-miR-30c-2-3p, hsa-miR-182-5p, hsa-miR-181c-5p, hsa-miR-126-5p, hsa-miR-410-5p, hsa-miR-219a-1-3p, hsa-miR-643, hsa-miR-423-3p, hsa-miR-652-3p, hsa-miR-628-3p, hsa-miR-21-5p,
hsa-miR-502-5p, hsa-miR-19a-3p, hsa-miR-1285-3p, hsa-miR-515-5p, hsa-miR-646, hsa-miR-185-5p, hsa-miR-140-3p, hsa-miR-197-3p, hsa-miR-93-5p, hsa-miR-3200-3p, hsa-miR-302b-3p, hsa-miR-181a-3p, hsa-miR-22-3p, hsa-miR-24-1-5p, hsa-miR-28-3p, hsa-let-7c-5p, hsa-miR-127-5p, hsa-miR-374b-5p, hsa-miR-196b-5p, hsa-let-7i-5p, hsa-miR-339-5p, hsa-miR-320b, hsa-miR-26b-3p, hsa-miR-34a-5p, hsa-miR-139-5p,
hsa-miR-329-3p, hsa-miR-133a-3p, hsa-miR-141-5p, hsa-miR-3178, hsa-miR-181b-5p, hsa-miR-136-3p, hsa-miR-10b-5p, hsa-miR-26b-5p, hsa-miR-376c-3p, hsa-miR-155-5p, hsa-miR-148b-3p, hsa-miR-106a-5p, hsa-miR-494-3p, hsa-miR-18a-5p, hsa-miR-671-3p, hsa-miR-328-3p, hsa-miR-378a-3p, hsa-miR-943, hsa-miR-331-3p, hsa-miR-222-3p, hsa-miR-532-5p, hsa-miR-373-3p
